Organism: Mus musculus
Source: miEAA, miRTarBase mature

microRNAs (2):
- mmu-miR-19b-3p
- mmu-miR-301b-3p

microRNA set: Arel1
